Organism: Mus musculus (genes given as human orthologs)
Source: Harmonizome dataset ChEA Transcription Factor Binding Site Profiles
Set type: transcription factor binding site profile
Association: gene-transcription factor binding site profile associations from low-throughput or high-throughput transcription factor functional studies
Measurement: association by data aggregation

Genes (971):
TMEM126B, IGF2BP2, C1QTNF1, ELAVL4, SHISA3, IRX1, SLITRK1, OLIG3, FGF12, HDGFL3, DQX1, PPM1N, HOXA5, DSP, NKX3-2, BNIP2, POU2AF1, GCGR, CFAP206, FAM227B, CALCA, ELAVL3, PDE8A, TCF21, CDK6,
WNT8B, CYP26A1, IL7, SERTAD4, HOXA2, HOXB7, COMMD3, FGFBP3, CTXN2, ERICH1, HPCAL4, ESS2, HOXC4, CSMD3, DNAJC24, NPHS1, TBX18, MALT1, CCDC73, TFAP2B, LRRCC1, ATXN7L3B, SV2B, CTSE, MAN1A1,
KIRREL2, NKAIN2, RELN, C14orf39, SOX17, NKX2-1, TMEM59L, GJB2, HOXB4, LIPG, NEFL, SMAGP, DSTN, FOXB1, WIF1, RBM11, HOXC10, HEATR1, CELF6, MET, MSX2, HOXA9, BUB3, SGCB, TLR2,
TCEAL1, IRX4, GATA6, DPP10, GALNT3, FBXL7, MAF, OR10H3, IRS4, PCDHAC2, BHLHE23, VPS50, HOXA6, TDRP, DKK1, GJA3, HOXB13, NKX3-1, MLF1, GJC1, ST8SIA2, LHX6, MAFB, ONECUT3, NDN,
EPOP, SYCP1, PAX5, ZIC4, EMX2OS, STXBP5L, FOXA1, SHE, FOXN4, ZIC2, STBD1, EFNA5, CBX8, SP8, EOMES, LIN28B, RAX, CLGN, FOXC2, UCHL1, NKAPL, RTTN, SLC32A1, HOXC13, PLAG1,
FGF9, E2F5, ONECUT1, HMGA2, WNT11, PCDH18, TFAP2E, PKP1, ARPP21, RAB9B, C5orf46, DLK2, OCLN, MPPED2, MMP28, ALKAL2, EBF2, DLX3, RUNX1T1, MPZL3, ANKRD34B, IL20RA, TMTC4, ACBD7, LHX9,
SIX2, OR10K2, CRYBA2, KCTD16, HOXD8, PRSS16, ALCAM, TENT5D, PROKR2, BHLHE41, JHY, DOCK8, PCDH9, ZC3H13, HOXC9, IRF4, CFAP276, LRRTM4, JCHAIN, ZNF35, FERMT1, NHLH2, TGFBR1, IRX3, GJA1,
KLF5, ZFHX4, NKX2-4, NEFM, LHX1, GPR149, ENTREP1, SLC35D3, HOXC6, SOX1, IRX5, SOCS2, TGIF1, GHSR, EFCC1, PCGF1, CCNO, TFAP2C, FOXB2, GDF6, PROK2, PTF1A, IGFBP5, PRRX1, VSX2,
CBLN2, SLC6A20, ZIC5, ETV2, IFNA4, METTL14, IL5RA, RFX6, ISLR2, ATF3, ISL2, TSPYL4, NR3C2, DPY19L4, SLC26A7, YBX2, NPY, HELT, TBX21, ETNK2, HHEX, FGD4, PCDHAC1, SYT4, CACNA1D,
CSN1S2AP, CDH3, AMIGO1, SALL4, SEMA3A, EPHA7, AP1AR, HOXB2, TBC1D2, FHL2, RPS17, CFC1, H2AC25, ZNF536, ZNF618, EPHA3, LOC102723903, WIPF1, TMEFF2, PPFIA2, CGAS, HNF1B, ARG2, IQCH, FERD3L,
POU4F2, TBXT, PRKCH, COMP, MCIDAS, MYT1L, ARFGEF1, MME, B3GNT5, WNT10A, XKR7, COPS2, VAX2, ARID3B, SLFN5, GBX1, HAND1, CR2, DMRTA2, AVPR1A, SLC16A6, COL27A1, SIX6, FOXQ1, MBNL3,
TAL1, NEUROG1, SEMA3D, COL19A1, RIMKLB, LHX4, ATOH8, PENK, C9orf72, CCDC144BP, MSX1, SRD5A2, SCN3B, CRHR1, CA3, HSDL1, LRATD2, JAKMIP3, FGF5, TBX4, BCL2, DMRT3, CBFA2T3, GBX2, IRF8,
KCNA3, S1PR1, CFAP69, URAD, OSGIN2, FOXP2, OSR1, CXCR4, FOXD2, COCH, BDNF, TLX2, GRM8, FOXD3, ZFTA, PNPT1, BHLHE22, NEUROD6, STMN2, PRRG4, LMX1A, RAD51AP2, LHX2, ID1, MOS,
EVX2, SIX3, C11orf91, DACH1, FST, TLE1, HOATZ, DUOXA2, RNF220, SLC40A1, SNRPB2, SGPP2, PITX3, SRGN, DLGAP2, NARS1, TC2N, FOXL2, EVX1, DHRS3, IRX2, TPM1, MAFA, STEAP2, PTHLH,
TWIST2, BARHL1, EYA4, AATF, TCF15, DMRTA1, ANO3, SMC1B, NEUROD1, POM121L2, POLE3, HOXA11, ADCY5, CACNA2D1, IGF2BP3, HOXD13, GNG11, KANK3, SMU1, ALDH1A2, AHNAK, MFF, TBX2, BMI1, MAL,
UTP6, HLA-A, WARS2, C15orf61, CEP126, PTH2R, IL12RB2, PAX3, DMRT1, CALY, HOXB9, GSC2, MNX1, ADRA2A, STK31, KCNJ8, GPR50, NEUROD2, HCN4, PRRT4, C11orf52, MECOM, RALYL, MIR196B, B4GALNT2,
HOXB3, SEMA3C, PARD6B, HECTD2, OLFM3, BARX2, CAV1, LOXL2, PDCD10, GBP2, SATB2, SIX1, ABCC2, FAM169A, CELF4, CNTF, ADCYAP1, ZNF518A, CHN1, RXFP3, OVOL1, BSX, CDH6, SCG3, FLI1,
KCNA7, FOXF1, GTSF1, PITX1, TIFA, PRDM12, METTL9, MAGEL2, CUX1, TSPAN33, PRDM16, EDN1, LAMP5, IGF2-AS, RALGPS2, RPRM, MYB, LNPK, GATA3, FOXA3, IQCB1, NPAS4, ASCL4, NKX1-2, ARMC8,
CBX2, EMILIN3, CELSR3, PAX9, WNT3, GFI1, RGS9BP, GREB1L, PAPPA, ZNF804B, IRF5, SPATA18, TRIM36, LBX1, CBLN1, PDE4DIP, DRGX, TMEM207, GAD1, FBLL1, ITGA3, EN1, VOPP1, ELAVL2, HOXA4,
RASGRF1, CH25H, SLIT2, HOXB5, NPR3, SP6, HRK, TM4SF1, FAM43B, CHD3, GRB10, NDUFA10, NOG, DLX5, ADRA2B, EMX1, BCL11A, CA4, LEMD3, ALOX15, RSPO1, OTUD1, ZNF804A, VSTM2A, POU3F1,
TRIM71, LHX5, CARTPT, FBXW7, LEPR, NR4A2, ESRP1, HOXD10, UNCX, TTC8, KLHL12, DNAH11, HMX3, EN2, SYBU, MKRN3, SLC6A4, CNNM1, HABP4, SLC10A6, GRID2, NRN1, DUSP15, IGF2BP1, DUSP6,
GPR88, SYCP2, NTRK1, HOXD1, TRAM1L1, ALX1, PCDH8, PRDM13, ITGA5, PDZRN3, ZNF385B, H2BC27P, EYA1, CACNA1A, VGLL2, NKX2-5, RSPO3, SIM2, ALG11, ICA1L, WNT1, IKZF3, GSC, PITX2, ZIC3,
CRLF1, C12orf56, HS3ST6, GSX1, FOXA2, RAB28, ARHGAP20, BCHE, WRAP73, DUOX2, VWA2, CALCB, PFDN4, ADAMTS8, SLC17A6, DBX1, MPZL2, HOXA1, DKK2, BARX1, PRSS12, ABHD3, ATP2B1, COL14A1, ZDBF2,
PVT1, OTP, BNC1, IFNLR1, NKX2-3, LMX1B, CALCR, SOX30, PHOX2B, GPR37, SLC7A8, DLX6-AS1, LSM14B, KCNA1, NGFR, CDS1, TCHH, ELMOD1, FOXC1, OVOL2, NKX2-6, RIPPLY2, ADAMTS20, FRZB, HOXA11-AS,
EBF1, TERC, HPGDS, HOXD4, GUCY1A2, SOWAHB, HAND2, FEZF2, ZNF367, MMP25, ALOX15B, SLC30A3, HCN1, PLTP, KCNK15, TMEM47, SLC6A15, VGF, CDKL2, ATOH1, PAPOLG, TENT5C, FLT4, TFAP2A, PCDH17,
VSX1, SAXO2, RGS16, RSRC1, SERINC1, TBX20, PNMA2, OSR2, WT1, MMP24, GABRA2, NKX2-8, H2BC26, SIX4, STX3, RUNX2, RSPO2, HOXD3, FARSB, ZFP36L1, KCNA4, GPR12, HOXA3, ACAN, ARL6,
FOXE1, SIM1, DLX4, MLLT3, APCDD1, RIPK4, TP73, NRIP3, HOXD9, CDX2, FEV, ATXN7L1, DLL4, CLDN3, SPHK1, ISM1, RTN4RL2, SLITRK3, PTPRN, EIF4ENIF1, SLC11A2, PDP1, AVL9, WDR20, ZC2HC1A,
CNTN5, CFAP65, SYT14, XKR6, FAM241A, NAP1L3, TTLL6, PRDM6, HOXB6, GPRC5C, SBSPON, CACNB2, CHRNA5, LEF1, HSPB3, IRX6, CIMAP1B, GATA5, FAM184B, SLC27A2, DIPK2A, CASZ1, GPC5, BNC2, SLC6A5,
PPP1R13B, ZBTB8B, ABCA5, LOX, MOGAT1, PTH1R, GCNT2, PTGER3, FREM2, MAML3, PEG10, KLHL15, TLX3, WASL, SP9, ESRRG, MYC, RNF43, CRABP1, NR5A1, CHCHD7, FGF19, TUBA4A, POU4F3, C1QL1,
FOXD4, CPEB1, LHX3, CAST, SFMBT2, HMX1, SEC62, PURA, CCND2, HEATR6, LENG9, HOXC8, KCNH7, OPA1, EMP1, CYB5R4, SLC9A2, TAFA2, LIN28A, GPR6, HPSE2, HTR1A, IGF2, EFL1, TMEM266,
CRYBG1, SH3YL1, UNC80, GATA4, HTR7, MKX, DMRT2, SNAI2, DAZL, TCHHL1, FOXL1, HOXC11, PRDM8, FOXF2, SCGB3A2, C2CD4A, RUNDC3B, VWA5B2, GDF7, ACP1, ETS1, RPS20, KCNH3, VIP, HEY2,
LOC100129361, FILIP1L, SINHCAF, PAX2, PCGF2, SVIP, GDF10, PDE1A, CMKLR2, KCNC4, BAMBI, PDX1, NR2F2, EGR2, ISL1, TRPC1, HAS2, RAD21L1, TRNP1, ACVR1C, BLK, CLDN23, CDC50B, UGT8, LRRC63,
INSRR, PAX1, KLHL29, ESX1, GNAL, TAC1, GNAO1, IGF1R, PHIP, AP1S2, WNT6, BARHL2, NKX6-1, ASXL3, GDNF, PEG3, SHOX2, CCK, SYMPK, SYNDIG1L, HOXC5, PRKG1, PCLO, STX18, MYCN,
POU4F1, NXPH4, HEPACAM2, SLC45A3, SKOR1, HOXA13, CD14, FA2H, SNF8, MEIOB, SFI1, KCNG3, TLL1, SCUBE3, IHH, ELAPOR1, LCP1, FGF20, CCN1, OLAH, RICTOR, MTX2, NOTUM, CALB1, TRANK1,
HOXC12, PCDH7, SKIDA1, HECW2, FBXO43, LMO2, LBX2, HOXA10, GREM1, HOXB8, P4HA2, NYAP2, TMEM91, MAP3K8, CNPY1, ZFP91, TLX1, POT1, FOXD1, COL2A1, FGF10, CEBPD, PAK5, GJD2, LPXN,
MYO5B, SHTN1, FEZF1, CDK5R2, TWIST1, PRDM14, PCDH10, TLCD4, HMX2, OSTN, SCN4B, ZPBP2, RPRML, TMEM163, SKOR2, CPM, POPDC3, PGM2L1, HOPX, DMBX1, ARSG, MBIP, CDR2, LRRTM1, KLF14,
EFHD1, SSBP1, TBX1, ZIC1, LHX8, HES1, TMEM196, SATB1, FAIM, RETREG1, NMBR, GPAT3, CNR1, RHBDD1, WNK4, ONECUT2, NRK, SPTB, MAP3K5, RMST, HOXA7, LRFN5, CCND1, DLX6, IGF1,
SLC26A4, SHH, DENND11, NPTX1, PHF24, SOX14, TLE3, GATA2, PLEKHG3, WEE2, PRDM1, FOXI3, MAP3K9, IFNA5, HES3, NAP1L2, NEUROG2, HOXD12, TXNIP, FIGN, ALX4, NFATC1, PTGER4, ALPK1, KCNE3,
PHLDA2, VAX1, TBX15, GPX8, CYP4X1, STRIP2, APOO, SYPL2, NTS, EBF3, FGF4, HOXD11, GNAS, ID4, GNG5, CLDN7, LEMD1, PKHD1L1, NDNF, ZNF503, ALX3

Set: BMI1-23680149-NPCS-MOUSE
Study: PMID:23680149
